Organism: Danio rerio
Source: Gene Ontology annotations
Aspect: biological process
Evidence codes: IBA biological aspect of ancestor; IEA electronic annotation

Genes annotated directly (1):
- fastkd5 (FASTK mitochondrial RNA regulator 5): involved in, IEA

Genes annotated directly: involved in, IEA; IBA (5):
fastkd2, fastkd4, fastkd3, fastk, fastkd1

GO term: regulation of mitochondrial mRNA stability
Any process that modulates the propensity of mitochondrial mRNA molecules to degradation. Includes processes that both stabilize and destabilize mitochondrial mRNAs.
Identifier: GO:0044528
Parent terms: is a regulation of mRNA stability
